Organism: Homo sapiens
Source: Enrichr library Rummagene transcription factors
Set type: gene sets mined from supplementary tables of open-access papers
Resource: https://rummagene.com/

Genes (31):
- ACSS1 (acyl-CoA synthetase short chain family member 1)
- ADCYAP1 (adenylate cyclase activating polypeptide 1)
- AGPAT3 (1-acylglycerol-3-phosphate O-acyltransferase 3)
- BRS3 (bombesin receptor subtype 3)
- CCL19 (C-C motif chemokine ligand 19)
- CISH (cytokine inducible SH2 containing protein)
- CTH (cystathionine gamma-lyase)
- DCT (dopachrome tautomerase)
- ELP1 (elongator acetyltransferase complex subunit 1)
- FBLN5 (fibulin 5)
- FMO1 (flavin containing dimethylaniline monoxygenase 1)
- GSR (glutathione-disulfide reductase)
- HPRT1 (hypoxanthine phosphoribosyltransferase 1)
- JAK2 (Janus kinase 2)
- KLF3 (KLF transcription factor 3)
- LCP2 (lymphocyte cytosolic protein 2)
- LIG3 (DNA ligase 3)
- MFN2 (mitofusin 2)
- MYH9 (myosin heavy chain 9)
- NPC1 (NPC intracellular cholesterol transporter 1)
- ODC1 (ornithine decarboxylase 1)
- PTPRJ (protein tyrosine phosphatase receptor type J)
- RAB3GAP1 (RAB3 GTPase activating protein catalytic subunit 1)
- RARS1 (arginyl-tRNA synthetase 1)
- RELN (reelin)
- SERPINB6 (serpin family B member 6)
- SGCE (sarcoglycan epsilon)
- SLAMF1 (signaling lymphocytic activation molecule family member 1)
- SLC6A8 (solute carrier family 6 member 8)
- TCF19 (transcription factor 19)
- TK2 (thymidine kinase 2)

Gene list: PMC8724844-bt-30-1-98-supple2.xlsx-Hallmark pathways-ZBTB10 ZBTB10
Study: PMC8724844
